Kinase: MAP3K7 (mitogen-activated protein kinase kinase kinase 7)
Species: Homo sapiens
Database: KEA3, PhosD.All library
Content: substrates predicted by PhosD

Predicted substrates (764):
ABCB1, ABCF1, ABCG2, ABL1, ABL2, ACAP3, ACVR1, ACVR1B, ACVR2A, ADAR, AIRE, AKT1, AKT3, AKTIP, ALK, AMFR, ANKRA2, ANKRD11, ANKRD28, ANKZF1, AP1B1, AP2A1, AP2A2, AP2B1, APC,
APEX1, AR, ARF1, ARF6, ARHGDIA, ARHGEF2, ARIH1, ARIH2, ARK2C, ARMC6, ARRB1, ARRB2, ASAP1, ASAP2, ASB2, ASB3, ATAD3A, ATM, ATP5F1B, ATR, ATXN10, AURKA, AURKB, BAIAP2L1, BARD1,
BCAR3, BCL3, BCOR, BCORL1, BIN1, BIRC2, BIRC3, BIRC8, BMI1, BMPR1A, BMX, BRAF, BRAP, BRCA1, BRD8, BUB1B, CADPS2, CAMK1, CAMK2A, CAMK2D, CAMK4, CAMKK2, CAMTA2, CAND1, CBL,
CBLB, CBLC, CBLL1, CD2AP, CD3E, CD4, CD79B, CDC34, CDC42, CDK1, CDK2, CDK5, CDK7, CDK9, CDKL3, CDKN2A, CELF1, CHD3, CHD4, CHEK1, CHEK2, CHERP, CHFR, CHTF18, CHUK,
CKAP5, CLK2, CNOT4, CNOT9, CNTN2, COP1, COPB1, COPS2, CPSF7, CREBBP, CRK, CSE1L, CSK, CSNK1A1, CSNK1A1L, CSNK2A1, CSNK2A2, CTNNB1, CTNND1, CTNND2, CTTN, CTTNBP2, CUL1, CUL2, CUL3,
CUL4A, CUL4B, CUL5, CUL9, DAAM1, DAPK1, DAPK3, DARS1, DAXX, DAZAP1, DBNL, DCUN1D1, DGKI, DHX15, DIDO1, DNAAF5, DNMT3A, DNMT3B, DTX1, DTX3, DTX3L, DYNC1H1, DYRK1A, DYRK1B, DZIP3,
E2F1, E2F3, E2F4, EEF2K, EFTUD2, EGFR, EHMT2, EIF1AX, EIF2AK2, EIF2S1, EIF3A, EIF3B, EIF3C, EIF4B, ELAVL1, EP300, EPHA3, EPHB2, EPM2A, EPS8, ERBB3, ERBB4, ESR1, ESR2, ESRP2,
ESRRA, ESYT1, ETS1, ETS2, EWSR1, FAU, FCGR3A, FCRL3, FER, FES, FGD1, FLI1, FLNA, FN1, FOXA1, FUBP3, FUS, FXR1, FYB1, FYCO1, FYN, GABPA, GATA1, GATA2, GATA3,
GATA4, GCN1, GIT1, GLS, GRB2, GRK2, GRK5, GSK3A, GSK3B, GTPBP4, H1-1, H1-2, H1-5, HACE1, HCFC1, HDAC1, HDAC10, HDAC2, HDAC3, HDAC4, HDAC5, HDAC6, HDAC7, HDAC9, HDLBP,
HERPUD1, HGS, HIPK1, HIPK2, HLA-B, HLTF, HNF4A, HNRNPA0, HNRNPA1, HNRNPA2B1, HNRNPA3, HNRNPAB, HNRNPCL1, HNRNPD, HNRNPDL, HNRNPF, HNRNPH1, HNRNPH2, HNRNPK, HNRNPL, HNRNPLL, HNRNPM, HNRNPR, HSF1, HTATSF1,
HTT, HUWE1, IBTK, IFNAR1, IFRD1, IGF1R, IGF2BP1, IKBKB, IKBKE, IL6ST, ING3, INPP5D, INPP5K, INSR, INVS, IRAK1, IRF1, IRF7, ISG15, ITCH, ITGB4, JAM2, JUP, KAT2A, KCNJ4,
KDM1A, KDM5B, KHDRBS1, KIT, KPNA3, KPNA4, KPNB1, KRIT1, KSR1, LCK, LCP2, LIG3, LIG4, LIN28A, LRRK2, LRSAM1, LYN, MAGEA2, MAGEA3, MAGEA6, MAGEB2, MAGEC2, MAGED1, MAGEE1, MALT1,
MAP2K1, MAP2K2, MAP2K3, MAP2K4, MAP2K6, MAP2K7, MAP3K1, MAP3K14, MAP3K20, MAP3K3, MAP3K4, MAP3K5, MAP3K6, MAP3K7, MAP4K1, MAP4K4, MAPK1, MAPK11, MAPK12, MAPK13, MAPK14, MAPK3, MAPK6, MAPK7, MAPK8,
MAPK8IP1, MAPK9, MAPKAPK2, MAPKAPK5, MARCHF5, MARCHF7, MARK2, MARK3, MAST3, MATR3, MCM2, MCM4, MCM5, MCM6, MCM7, MDM4, MET, MIB1, MIB2, MID1, MID2, MKRN3, MLKL, MNAT1, MPZ,
MRPS17, MSI2, MTG2, MTOR, MYEF2, MYLIP, MYLK, MYO1E, MYO1F, MYOF, N4BP2, NAIP, NCF4, NCK1, NDN, NEDD4L, NEDD8, NEK6, NEURL1, NFATC1, NFKB1, NFKB2, NFKBIA, NFKBIB, NFKBIE,
NFX1, NIPBL, NLK, NONO, NOTCH1, NR0B2, NR1H2, NR1H3, NR1H4, NR1I2, NR1I3, NR2C1, NR2C2, NR2E1, NR2E3, NR2F1, NR2F6, NR3C1, NR3C2, NR4A1, NR4A2, NR4A3, NSD1, NSD2, NSD3,
NSMCE3, NTPCR, NTRK1, NUCLEOLIN, ORC1, ORC4, OTUB1, OTUB2, PA2G4, PABPC1, PABPC4, PAK1, PAK2, PASK, PAX3, PAX5, PCBP1, PCBP2, PCBP3, PDE6D, PDP1, PDP2, PDPK1, PDS5A, PIK3C3,
PIK3CA, PIK3CB, PIK3CG, PIK3R1, PIM1, PINX1, PJA1, PJA2, PKN1, PKN2, PKP3, PLCB1, PLCB2, PLCG1, PLK1, PML, POLR2H, POT1, PPARA, PPARD, PPARG, PPARGC1A, PPM1A, PPM1B, PPM1G,
PPM1L, PPP1R12A, PPP1R13L, PPP2R1A, PPP2R5E, PPP4R3B, PRKAA1, PRKAA2, PRKACA, PRKCB, PRKCD, PRKCQ, PRKCZ, PRKD1, PRKD2, PRKD3, PRKDC, PRKN, PRMT2, PRPF19, PSMC2, PSMC3IP, PSMC4, PSMC5, PSMC6,
PSMD1, PSMD11, PSMD2, PSMD3, PSMD6, PTBP1, PTK2, PTK2B, PTPN6, PTPRO, PUF60, RAB10, RAB11A, RAB11B, RAB13, RAB14, RAB1A, RAB2A, RAB35, RAB5C, RAB6A, RAB6B, RAB7A, RAB8A, RAB9A,
RAC1, RAC3, RAD23A, RAD51, RAF1, RAI14, RALA, RALY, RAN, RANBP2, RAP1A, RAP1GDS1, RAPGEF3, RAPGEF4, RARA, RARB, RARG, RASA1, RASA3, RASGRP3, RASGRP4, RASSF1, RASSF5, RAVER1, RBCK1,
RBFOX2, RBM10, RBM14, RBM15, RBM25, RBM26, RBM27, RBM39, RBM4, RBM48, RBM8A, RBMX, RBX1, RCHY1, REL, RELA, RELB, RFC1, RFC2, RFC3, RFC4, RFC5, RFWD3, RFX5, RFX6,
RFXANK, RHEB, RHOC, RHOQ, RIOK3, RIPK1, RIPK2, RIPK3, RNF103, RNF11, RNF111, RNF113B, RNF115, RNF125, RNF126, RNF128, RNF13, RNF130, RNF144A, RNF144B, RNF167, RNF168, RNF19A, RNF19B, RNF2,
RNF5, RNF8, RNPS1, ROBO4, ROR2, RPA1, RPA2, RPA3, RPA4, RPL23A, RPS11, RPS28, RPS3, RPS6KA1, RPS6KA6, RPS6KB1, RPTOR, RUNX2, RUNX3, RUVBL1, RUVBL2, RXRA, SASH1, SBK1, SCAF11,
SCAF4, SF1, SF3A1, SF3B1, SF3B4, SF3B6, SFPQ, SH2B3, SH3BP2, SH3PXD2A, SH3RF1, SH3RF2, SHANK2, SHB, SHC1, SHPRH, SIK1, SIK2, SLA, SLA2, SLAMF6, SMARCA4, SMARCAD1, SMARCC1, SMARCC2,
SMARCD3, SMG1, SMURF1, SMURF2, SNRNP200, SNRNP35, SPG7, SPI1, SPTAN1, SQSTM1, SRBD1, SRC, SREK1, SRPK1, SRPK2, SRPK3, SRSF1, SRSF10, SRSF2, SRSF6, STAP1, STAT1, STAT3, STAT4, STAT6,
STK11, STRADB, STUB1, SUMO1, SUMO2, SUMO3, SYK, SYMPK, SYNCRIP, TAB1, TAB2, TAB3, TAF15, TAOK1, TAOK2, TAP1, TARDBP, TBK1, TBP, TBX3, TEX10, TGFBR1, TGFBR2, THRA, THRB,
TIAL1, TICAM1, TJP1, TNFAIP3, TNIK, TNK2, TNPO1, TOPORS, TP53, TP63, TP73, TRA2B, TRAF2, TRAF3, TRAF4, TRAF5, TRAF6, TRAF7, TRIM11, TRIM21, TRIM24, TRIM25, TRIM26, TRIM27, TRIM28,
TRIM32, TRIM33, TRIM39, TRIM41, TRIM46, TRIM5, TRIM55, TRIM72, TRIM8, TRIP10, TRIP12, TRO, TSC2, TSG101, TTI1, TTI2, U2SURP, UBASH3A, UBB, UBD, UBE2C, UBE2D1, UBE2D2, UBE2D3, UBE2E1,
UBE2E2, UBE2H, UBE2I, UBE2L3, UBE2N, UBE2S, UBE2V1, UBE2V2, UBL4A, UBQLN4, UHRF1, ULK1, UNC119, USP22, USP9X, VAV1, VCAM1, VCP, VDR, VRK2, WNK1, WWP1, WWP2, XIAP, XPO1,
XPO5, XPO7, XPOT, YBX1, ZAP70, ZDHHC17, ZMYND11, ZNF423, ZNF638, ZNRF1, ZNRF2, ZNRF3, ZNRF4, ZRANB2
